# Mtf2

Organism: Mus musculus
Source: miEAA, TransmiR Transcription factors precursor

microRNAs (3):
- mmu-mir-7044
- mmu-mir-6236
- mmu-mir-101c
